Organism: Rattus norvegicus
Source: Gene Ontology annotations
Aspect: molecular function
Evidence codes: EXP inferred from experiment; IEA electronic annotation; ISO sequence orthology

Genes annotated directly (1):
- Nudt1: enables, EXP PMID:30304478; IEA; ISO

GO term: O6-methyl-dGTP hydrolase activity
Catalysis of the reaction O6-methyl-dGTP + H2O = O6-methyl-dGMP + diphosphate + H+.
Identifier: GO:0106433
Parent terms: is a hydrolase activity, acting on acid anhydrides, in phosphorus-containing anhydrides
